Organism: Drosophila melanogaster
Source: FlyBase gene groups

Members (2):
- FLASH (FLICE-associated huge protein)
- Slbp (Stem-loop binding protein)

Gene group: Histone mrna 3' end processing factors - accessory (HPF-A)
Identifier: FBgg0000625
Parent terms: subgroup of Histone mrna 3' end processing factors (HPF)
